Transcription factor: Znf148 (zinc finger protein 148)
Species: Mus musculus
Database: TFLink, small-scale evidence

Targets (6):
- Tph1 (tryptophan hydroxylase 1): inferred by curator [TRRUST]; PMID 29087512, 23395646
- Tal1 (T cell acute lymphocytic leukemia 1): inferred by curator [TRRUST]; PMID 29087512, 24549639
- Gata1 (GATA binding protein 1): inferred by curator [TRRUST]; PMID 19723625, 29087512, 24549639
- Spi1 (Spi-1 proto-oncogene): inferred by curator [TRRUST]; PMID 29087512, 24549639
- Rnls (renalase, FAD-dependent amine oxidase): inferred by curator [TRRUST]; PMID 29087512, 25295465
- Cdkn1a (cyclin dependent kinase inhibitor 1A): inferred by curator [TRRUST]; PMID 29087512, 10066455
